G402
Homo sapiens, Harmonizome dataset CCLE Cell Line Gene Expression Profiles

A human cell line derived from some renal leiomyeloblastoma (Experimental Factor Ontology, EFO_0002180)

Set type: cell line
Association: gene-cell line associations by differential expression of gene across cell lines
Measurement: gene expression by microarray

High expression (403):
GRIA1, NXPH1, FNDC1, PKD1L1-AS1, SPP2, BPIFB4, TLR8-AS1, NUDT12, NIPAL2, MAP3K7, GLIPR1L1, CYP26B1, TEX10, IGFN1, VSX1, DKFZP434J0226, HTR6, LINC00474, KCNS2, CFAP95, PLPP1, PAPPA, LOC100506718, DNAAF10, ANKFN1,
MPV17, GLRB, COL12A1, C1D, VPS45, EEA1, FMO4, ARHGAP5-AS1, METTL8, EYA4, GSX2, TNP1, DPYS, DCSTAMP, SLC38A4, SPOCK3, DIRC3, MYOM3, PRSS30P, TMCO4, ANO5, L3MBTL4, S1PR3, TAS2R38, KANK3,
FAM9C, MRAS, SCN9A, PI16, ANAPC4, SOSTDC1, EDA2R, SEPTIN2, EXTL1, TMEM100, NOG, TNRC6A, ZRANB3, ZNF561, MEIS1, STK36, IGFL2, C11orf86, C17orf67, OR2F2, CLHC1, ARHGAP5, STK25, TRIM55, MEIOB,
NOTCH4, XPR1, FBXO22, MDS2, QKI, KCNK9, CTR9, TRPM8, SVIP, POLR1A, LRRC8D, ME3, FBXO36, RPL31, TBX1, ATP2A1, ZNF326, EIF4G2, ARHGAP28, BRINP3, MRPL35, PMS1, DGKE, FDX1, MACIR,
PRRX1, KRR1, FGFR1, KRTAP13-1, RIMS2, HEATR5A, CD163, COL11A2, TMEM192, PDGFRA, RIPOR3, LIMS1, CPT1C, DPH3P1, ZNF2, SANBR, TCF7L2, LINC00311, NXPH2, TMEM121, RNF19A, LINC00326, NME4, THBS3, IAH1,
OTUD3, BOLA3-DT, HJURP, TNNT2, C8orf58, RUSC2, PODNL1, ATIC, TIPARP, LOC100505784, DNM3OS, MARCHF7, ERF, HSD17B1, LAMC3, PACRG, EMX2OS, MAMSTR, DTD2, RPS27A, NDUFAF7, SIDT2, LOC100505942, NLN, GLIS3,
RAB1A, DIPK2B, CTF1, SLC13A4, RBBP6, PRKN, TTL, COL9A2, WDR35, SCFD2, ZNF385C, UST, GPR173, SEL1L3, TRIM25, CAP1, TP53I3, APMAP, ENAH, NPHS2, SYCE3, DENND5A, REEP2, BMP15, FIP1L1,
AP1S3, PDGFB, HEXIM1, ASMTL, BPIFB6, CASP7, BCL7C, LOC100131691, ZDHHC8BP, TTLL10, CDC42EP3, ACBD6, CYP26A1, CA14, ACTL7A, NXPH3, PNO1, LOC100130219, MEOX1, ENO3, EEF1AKMT1, CASKIN2, OST4, ORC2, CEP85L,
R3HDM1, ZBED5, FBXO27, PLEKHF1, OFD1, VAX2, TTYH1, GAS2, MAPK11, TIA1, HAND1, PDE1A, DGUOK, TBXA2R, TLE2, SUMO1, HIF3A, COPS9, GLIPR2, SMARCD3, PLCXD2, MUC16, BPIFB2, VIP, BRWD1-AS1,
DISP2, SULT4A1, MICAL2, KIFAP3, DNASE1L2, CTNNA3, C2orf69, SEC22C, PDLIM7, ZSCAN1, PCBP4, LINC00545, TPM2, ADGRL1, MFSD2A, TMEM9, HSPB2, TSKS, BMPR1A, HIBCH, SLN, KAZALD1, RAC3, MYL2, GLI1,
TAAR2, TNNI1, LOC730098, LOC283887, SLITRK6, DNM3, TSLIG3A, LOC284798, GASK1B, MDH1B, IPO7, GRIN2C, CAPS2, GRIA2, IER5, PIGC, NMUR2, LIN7B, PITRM1, MOK, TMEM177, EMX2, ID3, FZD8, NFU1,
CACNA1G, VWCE, SLC27A1, OSBPL8, PLPP7, SEMA6D, SMARCAL1, MRPL19, MAP3K12, IDH1-AS1, FRMD8, SLC9B2, TENM2, IL13RA1, LIN28A, CAND2, SSR3, RPGRIP1L, GLI2, ZBTB8A, PAQR7, NUP35, SULT2B1, RDX, TMSB10,
PCYT1A, KRT12, RAB9A, KCTD18, GLIPR1, NR2F2, EPHA7, DLGAP1, FKBP1B, SUN1, LOC100505711, RGS8, SLC22A14, LUZP4, CEND1, PLEKHG2, S100A13, OSR1, ITGB1BP1, UTP15, SLC17A6, IP6K3, PALM3, GABRP, ANKRD34A,
PACRGL, BLOC1S2, QRICH2, TRAPPC2, AGTR2, DCST1, LDB3, GIGYF2, LIPG, MIR1915HG, GPHN, C1orf105, HDIP1, TRAPPC1, CDH10, UPP2, NDUFA10, CACNA1F, NPAS4, TRIAP1, EDN3, ANO7, MCTP2, DCN, SLC34A2,
BAHD1, DRC1, KCTD11, FOSB, PCDHGB7, SMC6, CXXC1P1, PNPLA4, LANCL1, CACNB1, LOC100506457, SNN, SCGB2B2, WDR12, USP6, SF3B6, PDE4D, CD300LB, PRKD3, PABPC1L2B, B3GALNT2, NDRG4, MSTN, APCDD1L, BCAS4,
RPL22L1, SPHK1, CFAP36, BTNL2, HOXC9, TIAM2, MXD4, OR10A5, FDXR, GPR84, ULK4, RHOQ, LRFN4, PGAP6, SLC6A16, AKAP6, SKIDA1, SIN3B, VCPKMT, EFNA5, ADA2, ASCC1, ANP32D, MROH2B, TRAM1L1,
DAW1, RNASEH1, SNX17

Low expression (94):
ISOC1, HECA, CD47, WBP2, ATP2B1, ZDHHC13, JARID2, SMARCB1, MALT1, E2F8, ZNF275, PIK3R1, ZHX2, OXR1, ZSWIM6, RAB21, NR1D2, POMT1, GLRX, ACP2, OSBPL3, DENND11, UHMK1, ITPRID2, CDCA7L,
PRAG1, ADD3, MAP3K1, RALGPS2, PHLPP1, IGF1R, ABRACL, SMARCA2, NFIL3, TXNIP, CRISP3, FAM107B, UBALD2, ARHGAP18, BOLA1, TCEAL8, TTC39C, TAGLN2, OXCT1, LRRCC1, TRPM5, RICTOR, NFKBIZ, ELF4, KIF13B,
ABHD17C, ERBIN, TMEM245, LONRF1, CRHR2, FOXP1-IT1, PMAIP1, LIMA1, CYB5A, OTUD1, IFI30, MYLIP, NAT1, PGM2, TBC1D1, HPS3, MLKL, GCH1, NNT, CRYBB2P1, ALDH9A1, CYB5R4, LOC100506272, ZNF395, L3MBTL3,
CD55, WWC3, ZNF302, OSBPL7, TMEM164, MARCKS, ELL2, ABCA5, MCMDC2, HIVEP2, NCK2, NDRG1, NRIP1, PPP3CA, APBB2, SNAP29, ANXA11, KRAS, PPM1K
